# boutonneuse fever

Organism: Rattus norvegicus
Source: Alliance of Genome Resources disease annotations
Evidence codes: IEA electronic annotation

A spotted fever that has material basis in Rickettsia conorii subsp conorii, which is transmitted by dog tick (Rhipicephalus sanguineus). The infection has symptom fever, has symptom eschar (usually single), has symptom regional adenopathy, has symptom maculopapular rash on extremities.

Associated genes (2):
- C3 (complement C3): marker via orthology, IEA based on C3 (Hsa)
- Cfb (complement factor B): marker via orthology, IEA based on CFB (Hsa)

Identifier: DOID:14095
Synonyms: African tick typhus; Boutonneuse disease; Boutonneuse fevers; Kenyan tick typhus; Kenya tick typhus; Marseilles fever
Parent terms: is a spotted fever
